# neutrophil-mediated killing of bacterium (GO:0070944)

Organism: Mus musculus
Source: miEAA, GO Annotations indirect mature

microRNAs (5):
mmu-miR-124-3p, mmu-miR-150-5p, mmu-miR-203-3p, mmu-miR-31-5p, mmu-miR-489-3p
